Disease: Convulsive Seizures
Species: Homo sapiens
Database: DisGeNET, all sources
UMLS: C0751494
Class: Sign or Symptom

Score 0.3 or more (101):
LEP NPY SLC2A1 ABAT ACAT1 ACHE ADCYAP1 ADORA2A ADRA1B AGT ALAD ALPL APEX1 APOE ATP7A BCHE BDNF CAT CCK CHAT CHRM1 CHRNA3 CHRNA4 CHRNA5 CHRNA7
CHRNB4 CLU ABCC2 CNR1 CRH CYP11A1 DRD1 DRD2 DRD3 FAAH FGF2 FOXG1 FOS GABRA5 GAD2 GAMT GNB3 GRIK1 HTR1A HTR1B IDH2 IFNB1 IL1B IL6 IMPA1
INS KCNA2 KCNJ11 KCNQ2 LETM1 MECP2 MT3 NGF NGFR NOS1 NOS2 OPRK1 OPRM1 OXT PAM PDYN POLG POMC PRKCD PTGS2 PVALB REST SLC1A1 SLC6A1 SLC6A2
SLC8A1 SLC8A3 SOD2 SST SSTR2 CDKL5 SYN2 TBCD TCF4 TRH TSC1 TSC2 SLC30A1 MPDZ NRP2 SIGMAR1 PNKP GHRL RBFOX1 CNNM2 PLPPR1 SLC17A7 SLC12A5 MIB1 PIGM
HCN1

Score 0.1 to 0.3 (1):
- ABCB1 (ATP binding cassette subfamily B member 1)

Score below 0.1, mostly text-mined (15):
- PLK3 (polo like kinase 3)
- ERG (ETS transcription factor ERG)
- PRNP (prion protein (Kanno blood group))
- ACSM3 (acyl-CoA synthetase medium chain family member 3)
- SCN1A (sodium voltage-gated channel alpha subunit 1)
- SCN8A (sodium voltage-gated channel alpha subunit 8)
- BAG3 (BAG cochaperone 3)
- SV2A (synaptic vesicle glycoprotein 2A)
- CNKSR1 (connector enhancer of kinase suppressor of Ras 1)
- CNTNAP2 (contactin associated protein 2)
- TBC1D24 (TBC1 domain family member 24)
- PCDH19 (protocadherin 19)
- NPAS4 (neuronal PAS domain protein 4)
- MIR134 (microRNA 134)
- MIR211 (microRNA 211)
